GO term: ripoptosome assembly involved in necroptotic process
Species: Canis lupus familiaris
Database: Gene Ontology annotations
Description: The aggregation, arrangement and bonding together of ripoptosome components leading to a necroptotic process.
Identifier: GO:1901026
Parent terms: is a ripoptosome assembly; part of necroptotic process
Aspect: biological process
Evidence codes: IEA electronic annotation

Genes annotated directly (1):
- RIPK1 (receptor interacting serine/threonine kinase 1): involved in, IEA
